Pathway: DNA-PK pathway in nonhomologous end joining
Species: Rattus norvegicus
Database: NCI-Nature Pathway Interaction Database, Enrichment Map gene sets
Note: members projected from human orthologs

Genes (13):
- Aplf (aprataxin and PNKP like factor)
- Aptx (aprataxin)
- Dclre1c (DNA cross-link repair 1C)
- Dntt (DNA nucleotidylexotransferase)
- Lig4 (DNA ligase 4)
- Nhej1 (nonhomologous end-joining factor 1)
- Pnkp (polynucleotide kinase 3'-phosphatase)
- Poll (DNA polymerase lambda)
- Polm (DNA polymerase mu)
- Prkdc (protein kinase, DNA-activated, catalytic subunit)
- Xrcc4 (X-ray repair cross complementing 4)
- Xrcc5 (X-ray repair cross complementing 5)
- Xrcc6 (X-ray repair cross complementing 6)
